tRNA uridine(34) acetyltransferase activity
Bos taurus, Gene Ontology annotations

Catalysis of the reaction: acetyl-CoA + H2O + S-adenosyl-L-methionine + uridine(34) in tRNA = 5'-deoxyadenosine + carboxymethyluridine(34) in tRNA + CoA + 2 H+ + L-methionine.

Identifier: GO:0106261
Parent terms: is a acetyltransferase activity; is a catalytic activity, acting on a tRNA
Aspect: molecular function
Evidence codes: IEA electronic annotation; ISS sequence or structural similarity

Genes annotated directly (1):
- ELP3 (elongator acetyltransferase complex subunit 3): enables, IEA; ISS
